Organism: Homo sapiens
Source: GTRD 20.06
Method: at least one ChIP-seq meta-cluster of the factor in the promoter, -1000 to +100 bp from the transcription start site

Bound genes (379):
ABCA7, AC008760.2, AC015908.4, AC019103.1, AC027682.2, AC027682.3, AC073094.1, AC103591.3, AC105105.3, AC135178.4, ADARB1, ADGRG1, ADSS1, AGAP3, AL136131.2, AL137802.2, AL353604.1, AL354919.2, AL357078.1, AL360012.1, AL389885.1, AL627230.5, AL671710.1, ALKBH2, ANGPTL4,
ANKMY1, ANP32E, ANXA2, AOAH, AP001628.1, ARHGAP11B-DT, ARHGAP6, ARHGEF1, ARRB2, ARSA, ASPSCR1, ATAD2, ATP6V1D, ATP8A2, ATPAF2, AVPR2, BBX, BLK, BTN2A2, BX284668.6, BX890604.1, C12orf57, C17orf75, C2CD2, CACFD1,
CALB2, CALY, CAPZA2, CAPZA3, CARD10, CASC3, CASZ1, CBFA2T3, CCDC107, CCDC80, CCDC97, CCNI, CDC42EP4, CDK13, CEROX1, CHAC2, CHD4, CIC, CLASP1, CLEC10A, CNGB1, CNOT2, CNOT6L, CNPY2, COL6A2,
CPAMD8, CPT2, CSNK2B, CTB-1I21.1, DAZAP1, DCAF17, DDX39B, DDX39B-AS1, DIO3OS, DIXDC1, DNAJB4, DPF1, DPH3, ECE1, EFHB, EIF2S1, ELL, ENSG00000115239, ENSG00000130703, ENSG00000144785, ENSG00000184220, ENSG00000187172, ENSG00000205622, ENSG00000206828, ENSG00000215440,
ENSG00000227803, ENSG00000228791, ENSG00000231802, ENSG00000233396, ENSG00000252839, ENSG00000253013, ENSG00000254067, ENSG00000257221, ENSG00000258704, ENSG00000261635, ENSG00000263020, ENSG00000265313, ENSG00000267148, ENSG00000271991, ENSG00000278077, ENSG00000279861, ENSG00000279865, ENSG00000280247, ENSG00000280403, ENSG00000282024, ERAP1, ERCC1, ESPNL, ETV4, FAM138E,
FAM27B, FBXO24, FCHSD2, FGD2, FGD3, FN3KRP, FRS3, FTCD, FUS, GCDH, GDF11, GFI1B, GFY, GHET1, GID4, GNA15, GNAQ, GNLY, GPANK1, GSTA4, GYG1, HDAC5, HEXIM1, HMGCR, IK,
INHA, ITGB2, JOSD2, KBTBD4, KCNH2, KCNN4, KCTD10, KDM3A, KDM5C, KIRREL2, KLHDC9, KMT5C, LACTB2, LINC00339, LINC00869, LINC01635, LINC01671, LINC02251, LINC02268, LINC02418, LINC02868, LMF1, LOC100288637, LOC105372480, LOC105373888,
LOC124900197, LOC124904154, LOC124904631, LOC124904634, LRCH4, LRRC37B, MECOM, MED16, MED22, METTL8, MIR100HG, MIR4276, MIR4456, MIR5087, MIR5188, MIR548AW, MPHOSPH9, MPP2, MRPL39, MRPL43, MXI1, NCOR2, NDUFA2, NDUFB9, NDUFS3,
NECAP1, NIPAL1, NKAPD1, NOD2, NR2F6, NRSN2, NRSN2-AS1, NT5DC3, NUMBL, NUP155, NUTM2A-AS1, OBSL1, ODR4, OXNAD1, P3H3, PALM3, PAM16, PARP2, PBLD, PCBP2, PCBP4, PCDH1, PCGF3, PDE4DIPP6, PIH1D2,
PITRM1, PITX2, PLCD1, PLCZ1, PLIN3, PLK5, PLXDC1, PLXNB1, PODNL1, POGLUT1, POLDIP3, POU2F3, PRANCR, PRPF3, PRSS22, PRSS8, PTGES3, PTH2, PTK2B, PTP4A2, RAB7B, RAD52, RASGRF2, RICTOR, RIMBP3,
RIMBP3B, RMRP, RN7SK, RNFT2, RNU1-1, RNU1-108P, RNU1-2, RNU11, RNU12, RNU2-17P, RNU2-2, RNU2-63P, RNU4-1, RNU4-2, RNU4ATAC, RNU5A-1, RNU5A-8P, RNU5B-1, RNU5D-1, RNU5E-1, RNU5E-4P, RNU5E-6P, RNU5F-1, RNU6-1, RNU6-2,
RNU6-7, RNU6-8, RNU6-9, RNU6ATAC, RNU7-1, RNVU1-15, RNVU1-19, RNVU1-2, RNVU1-21, RNVU1-22, RNVU1-23, RNVU1-26, RNVU1-28, RNVU1-2A, RNVU1-3, RNVU1-34, RNVU1-4, RNVU1-6, RNY1, RNY3, RNY4, RPAP3, RPL32P3, RPL36, RPL7A,
RPPH1, RRBP1P1, RTBDN, SANBR, SARS2, SCCPDH, SCN5A, SEMA4D, SEPTIN5, SET, SF3A3, SFT2D2, SLC16A5, SLC22A7, SLC37A3, SLC4A1AP, SLC5A1, SLC8A2, SNORD118, SNORD13, SOX8, SP8, SPOP, SPRED1, SPSB1,
SPTBN4, SRFBP1, SRP54, SRRT, SRSF3, SSR4P1, STAT6, STXBP2, SUPT7L, SUPV3L1, SYN3, SYNCRIP, SYNGAP1, TCP11L2, TESMIN, TFAP2A, THRB, THUMPD3-AS1, TMCC2, TMCC3, TMEM259, TOM1, TP53INP2, TPI1P2, TPR,
TRAPPC9, TRMO, TSC1, TSC22D4, TSPOAP1, TSPOAP1-AS1, TTC32, TTI2, TWNK, UBC, UBE2I, UBE2Q2P7, UBE2QL1, UBE3B, VANGL1, VPS37D, WDR74, YARS2, YIF1B, YJU2, Z82244.2, Z93241.1, ZBED5, ZBED5-AS1, ZCCHC24,
ZNF146, ZNF207, ZNF260, ZNF565

Factor: CDC5L (cell division cycle 5 like)
